GOBP_ACROSOME_REACTION
Homo sapiens, MSigDB 2026.2.Hs, GO biological process

acrosome reaction

Exact source: GO:0007340

Members (36):
- ABHD2 (abhydrolase domain containing 2, acylglycerol lipase)
- ACR (acrosin)
- ADCY3 (adenylate cyclase 3)
- AKAP3 (A-kinase anchoring protein 3)
- CACNA1H (calcium voltage-gated channel subunit alpha1 H)
- CCDC87 (coiled-coil domain containing 87)
- EQTN (equatorin)
- FAM170B (family with sequence similarity 170 member B)
- FER1L5 (fer-1 like family member 5)
- GARIN1B (golgi associated RAB2 interactor 1B)
- GLRA1 (glycine receptor alpha 1)
- GPX5 (glutathione peroxidase 5)
- HVCN1 (hydrogen voltage gated channel 1)
- HYAL3 (hyaluronidase 3)
- IFTAP (intraflagellar transport associated protein)
- IQCF1 (IQ motif containing F1)
- PCSK4 (proprotein convertase subtilisin/kexin type 4)
- PKDREJ (polycystin family receptor for egg jelly)
- PLA2G10 (phospholipase A2 group X)
- PLCB1 (phospholipase C beta 1)
- PRND (prion like protein doppel)
- PRSS37 (serine protease 37)
- RAB3A (RAB3A, member RAS oncogene family)
- RIMS1 (regulating synaptic membrane exocytosis 1)
- ROPN1B (rhophilin associated tail protein 1B)
- SPESP1 (sperm equatorial segment protein 1)
- SPINK13 (serine peptidase inhibitor Kazal type 13)
- STX2 (syntaxin 2)
- STXBP1 (syntaxin binding protein 1)
- SYT6 (synaptotagmin 6)
- SYT8 (synaptotagmin 8)
- TNP2 (transition protein 2)
- TRIM36 (tripartite motif containing 36)
- UNC13B (unc-13 homolog B)
- ZP3 (zona pellucida glycoprotein 3)
- ZP4 (zona pellucida glycoprotein 4)
